# Neuron, Hippocampus

Organism: Mus musculus
Source: CellMarker 2.0
Tissue: Hippocampus
Condition: normal

Marker genes (7):
- Map2 (microtubule-associated protein 2): reported as MAP-2; experiment (PMID 32398717)
- Ndnf (neuron-derived neurotrophic factor): experiment (PMID 31209021)
- Rbfox3 (RNA binding protein, fox-1 homolog (C. elegans) 3): reported as NeuN; experiment (PMID 32398717)
- SMI-32: experiment (PMID 32398717)
- Snhg11 (small nucleolar RNA host gene 11): experiment (PMID 31209021)
- Syt1 (synaptotagmin I): experiment (PMID 31209021)
- TUJ1: review (PMID 32330411)

Cell Ontology: CL:0000540
Papers: α2-Chimaerin is essential for neural stem cell homeostasis in mouse adult neurogenesis. Proceedings of the National Academy of Sciences of the United States of America 2019 (PMID 31209021) | Loss of PYCR2 Causes Neurodegeneration by Increasing Cerebral Glycine Levels via SHMT2. Neuron 2020 (PMID 32330411) | Neuronal activity increases translocator protein (TSPO) levels. Molecular psychiatry 2020 (PMID 32398717)
